Organism: Homo sapiens
Source: MSigDB 2026.2.Hs, GO biological process

Members (5):
MMUT, ACAT1, NUDT19, NUDT8, NUDT7

Gene list: GOBP_PROPIONYL_COA_METABOLIC_PROCESS
propionyl-CoA metabolic process
Exact source: GO:1902858
